# RUNX3 (RUNX family transcription factor 3)

Organism: Homo sapiens
Source: ChEA3 tissue library, osteoblast
Content: genes co-expressed with the factor in samples of this tissue

Co-expressed genes (300):
DARS2, STIP1, IMP4, PES1, LRRC59, CCDC86, ATIC, POLDIP2, AIMP2, PSMD11, DNAJC11, BYSL, NOP14, HPDL, EIF5A, IPO4, MACROH2A2, RIPPLY2, PSME3, AMPH, CNOT9, TAGLN2, MDH2, GRWD1, DCPS,
ARMC6, FARSA, PRPF4, PINX1, CCT3, RHOG, EPHB2, AAR2, DPP3, CNDP2, SNX12, TALDO1, PHF23, CCDC134, RPL7L1, ARPIN-AP3S2, CPNE2, RRP9, EFNB3, PTDSS1, NOC2L, ALAS1, VPS37B, LAPTM4B, APEX1,
SNRPA, TIMM22, ZC3HC1, PREB, APEX2, CCDC22, SGTA, ANXA6, TMEM201, SLC43A3, MAPRE1, ARF1, DOLPP1, EEF2KMT, KARS1, SLC35A4, SSR2, SEC13, PACC1, CD2BP2, FASTKD4, EIF2B3, ARSI, CFL1, RAB35,
ASCC2, DKC1, PUF60, CHMP6, PGD, MFSD2A, ARPC4, RFT1, EIF3I, EIF4A1, ATP5F1B, TMEM177, PRPF19, MPDU1, VARS1, ATAD3A, HARS1, MED27, BAK1, ABHD6, LARS2, SF3B2, SAE1, DOK2, ACTR1A,
GTF2F1, DHX37, SF3B4, SMYD5, TUBA1C, PRMT5, PIERCE1, PSME3IP1, HGH1, COPZ1, PA2G4, URM1, TUBB, ZBTB9, GRB2, ZW10, SPINDOC, GEMIN5, MRTO4, RABEPK, PSMC1P1, MTHFD1, BOP1, ACTR5, EFTUD2,
HSPA8, FXR2, CCT7, MRPL37, ITPRIPL1, GPRIN1, RAB5C, CSF1R, JMJD6, NOL10, USP10, NONO, NUFIP1, AP1B1, KIF21B, KLHL25, POLR3A, AGAP2, IMMT, ILF2, CCNJL, LRRC20, BZW2, TMCC2, NUBP1,
C1orf74, MAD1L1, STK32C, IFRD2, EARS2, RRP7A, CSTF2, TXNDC2, AP2M1, WDR4, ERCC2, PSMD1, DDX21, CCT5, RNF40, B4GALNT1, DDX31, ADRM1, PCBP1, ALG8, SAMM50, TRMT6, PYCR3, RITA1, YWHAE,
GRPEL1, SRP68, CSK, RP11-343C2.11, ABCF2, ALKBH2, NUDC, DAXX, PRXL2B, FPGS, WDR46, EIF2S1, DDX10, GEMIN4, ACO2, UTP14A, CHMP1A, ACOT7, CCT2, NOP2, RAN, VCP, NLE1, VPS4A, UTP4,
TSN, PSMD3, EIF4E2, CHTF8, EIF4A3, DHX9, SNX11, KATNB1, MYG1, USP39, PTPA, HSP90AB1, ISOC1, SSRP1, PDCD2L, PWP1, CCT6A, RP11-61N20.3, MON1A, TTLL12, ABRACL, PALB2, UBQLN4, WDR77, PACSIN2,
PSMC4, PRMT1, EIF3B, RCL1, NUP188, DUS2, SF3A1, SENP3, JPT2, YJU2, PPIF, ZNF732, ATP6V0D1, MCM6, THAP4, ACTG1, PPP2R5D, NDE1, POLR1E, CCT8, ADISSP, MLF2, PPP1CA, TOP3A, POLE3,
SF3A3, UBIAD1, NOC4L, IDH3A, GPR156, CTU2, DDX56, LEF1, SMARCB1, SNRNP40, PDSS1, EPOP, SRSF1, TMEM164, FARSB, G6PD, DPH2, CS, CDK4, TWF2, MYBBP1A, FH, ZBTB42, ZNF689, RPUSD2,
DHX16, NAPA, NFATC2, NRROS, SLC25A15, EBNA1BP2, TBL3, CLN6, CLIC1, TOE1, UBAP2, ZDHHC22, DERL3, SLC35B1, PREX1, PSMF1, FKBP4, NRM, TRMT61A, PDCD11, ORC1, NUP93, CTC-429P9.4, RP11-863K10.4, CFAP58
